Transcription factor: LMX1B (LIM homeobox transcription factor 1 beta)
Species: Homo sapiens
Database: TFLink, small- and large-scale evidence

Targets (29):
COL4A1, CD2AP, TCF7L1, SRI, PEAK1, C5orf52, SPDL1, TCF3, EXOC8, HMG20A, SH3RF2, SPRTN, MLLT3, AGPS, GARNL3, CLPTM1, CETN3, NPAS4, HMGCR, NLRP2, HIKESHI, RAD1, NPHS2, ENC1, TNFSF9,
COL4A4, ARHGAP32, ATP10B, RPS29
